tasp1
Homo sapiens, Harmonizome dataset GeneRIF Biological Term Annotations

taspase, threonine aspartase, 1. This gene encodes an endopeptidase that cleaves specific substrates following aspartate residues. The encoded protein undergoes posttranslational autoproteolytic processing to generate alpha and beta subunits, which reassemble into the active alpha2-beta2 heterotetramer. It is required to cleave MLL, a protein required for the maintenance of HOX gene expression, and TFIIA, a basal transcription factor. Alternatively spliced transcript variants have been described, but their biological validity has not been determined. [provided by RefSeq, Jul 2008] (NCBI Entrez Gene Database, 55617)

Set type: biological term
Association: gene-biological term associations from literature-supported statements describing functions of genes
Measurement: association by literature curation

Genes (3):
PRPF3 TASP1 HNF4A
